RNA Exonuclease Activity, Producing 5'-Phosphomonoesters (GO:0016896)
Homo sapiens, Enrichr library GO Molecular Function 2026

Set type: genes annotated to a Gene Ontology molecular function
Resource: http://www.geneontology.org/

Genes (37):
- CNOT6 (CCR4-NOT transcription complex subunit 6)
- CNOT6L (CCR4-NOT transcription complex subunit 6 like)
- CNOT7 (CCR4-NOT transcription complex subunit 7)
- CNOT8 (CCR4-NOT transcription complex subunit 8)
- CPSF3 (cleavage and polyadenylation specific factor 3)
- DCP2 (decapping mRNA 2)
- DIS3 (DIS3 exosome endoribonuclease and 3'-5' exoribonuclease)
- DIS3L (DIS3 like exosome 3'-5' exoribonuclease)
- DIS3L2 (DIS3 like 3'-5' exoribonuclease 2)
- ERI1 (exoribonuclease 1)
- ERI2 (ERI1 exoribonuclease family member 2)
- ERI3 (ERI1 exoribonuclease family member 3)
- EXD2 (exonuclease 3'-5' domain containing 2)
- EXOSC10 (exosome component 10)
- EXOSC2 (exosome component 2)
- EXOSC3 (exosome component 3)
- EXOSC4 (exosome component 4)
- EXOSC5 (exosome component 5)
- EXOSC7 (exosome component 7)
- EXOSC9 (exosome component 9)
- ISG20 (interferon stimulated exonuclease gene 20)
- MYG1 (MYG1 exonuclease)
- NOCT (nocturnin)
- PAN2 (poly(A) specific ribonuclease subunit PAN2)
- PARN (poly(A)-specific ribonuclease)
- PDE12 (phosphodiesterase 12)
- PLD3 (phospholipase D family member 3)
- PLD4 (phospholipase D family member 4)
- PNLDC1 (PARN like ribonuclease domain containing exonuclease 1)
- PNPT1 (polyribonucleotide nucleotidyltransferase 1)
- POLRMT (RNA polymerase mitochondrial)
- REXO2 (RNA exonuclease 2)
- SUPV3L1 (Suv3 like RNA helicase)
- TOE1 (target of EGR1, exonuclease)
- USB1 (U6 snRNA biogenesis phosphodiesterase 1)
- XRN1 (5'-3' exoribonuclease 1)
- XRN2 (5'-3' exoribonuclease 2)
